Organism: Arabidopsis thaliana
Source: Gene Ontology annotations
Aspect: biological process
Evidence codes: IMP mutant phenotype

Genes annotated directly (1):
- TIL (temperature-induced lipocalin): involved in, IMP PMID:24028869

GO term: intracellular chloride ion homeostasis
A homeostatic process involved in the maintenance of a steady state level of chloride ions within a cell.
Identifier: GO:0030644
Synonyms: cellular chloride ion homeostasis
Parent terms: is a intracellular monoatomic anion homeostasis; is a chloride ion homeostasis
